Organism: Aspergillus nidulans FGSC A4
Source: Gene Ontology annotations
Aspect: biological process
Evidence codes: IEA electronic annotation

Genes annotated directly (2):
- adaB (chromatin-binding transcription regulator ADA2): involved in, IEA
- ANIA_03619 (MRX complex DNA-binding subunit): involved in, IEA

GO term: regulation of reciprocal meiotic recombination
Any process that modulates the frequency, rate or extent of recombination during meiosis. Reciprocal meiotic recombination is the cell cycle process in which double strand breaks are formed and repaired through a double Holliday junction intermediate.
Identifier: GO:0010520
Parent terms: is a regulation of DNA recombination; is a regulation of cell cycle process; is a regulation of reproductive process
Regulates: regulates reciprocal meiotic recombination
